# ZNF8 (zinc finger protein 8)

Organism: Homo sapiens
Source: ChEA3 tissue library, hematopoietic
Content: genes co-expressed with the factor in samples of this tissue

Co-expressed genes (300):
TRAJ11, MEIKIN, TRAV16, RP4-799G3.1, RPL5P2, TMEM256P2, TRBV7-9, CYP2F1, ENPP7P6, AXIN2, PGGT1BP1, FBXL16, CEACAMP3, TTLL1, RP11-564A8.8, MPZL3, RP11-59H7.1, BCL11B, MAGOHB, RCBTB2, PRKN, POMK, ZNF273, IL7R, ICOS,
RPAP1, CPT1C, TRBJ2-3, TAF2, AC006539.6, CA5A, FAM153B, LASP1NB, DISP2, ZBTB8B, HAMP, SLC25A45, CPSF4L, PLPP2, EIF4EP1, RFTN2, MTO1, DRAXIN, SSTR2, PROSER3, WTIP, SEPTIN7P9, RIMS2, SPINT3, DCAF16,
PKD1L2, CATIP, CFAP251, FBXO48, COL9A1, PDE4C, TUT4, SPATS2, VSTM4, TERB1, NPFFR1, FBXO27, MRLN, FBLIM1, RBM22P2, TMEM170A, C2orf92, TLCD2, ARPIN, MYH7B, ZNF556, SLITRK2, ZNF793, CATSPERB, KCNH6,
CFAP221, SLC44A3-AS1, RP11-307A17.2, HCAR1, CACNA1A, CNDP1, PLCL2, MOBP, NR1I3, TSLIG3C, SYNPO2L, TSPAN10, CCNB3P1, DNAL1, MYO15A, PCDHB1, KCTD19, MOGAT3, TCEANC, ZNF382, CHST5, TCTN1, ZNF713, SLF2, ERBB2,
CCR4, SLC1A6, CDKL5, USHBP1, ZNF774, KCNJ6, C9orf85, ADAM29, ATOSA, DACT3, SLC28A2, GHR, ZNF554, MAPT, AC000095.12, FGF13, LGI1, GGT6, SH2D3A, RP11-548K12.12, HMGB1P39, KCNK3, TACC2, SCRG1, ANKS1B,
RP11-286N22.8, SLC35E3, ADGRF1, MAP2K6, CTRC, DOCK8-AS1, ZNF843, SLC29A4, ETFBKMT, MARVELD3, NOS1, DENND2A, CHST6, PLA2G4C, SLC52A1, HINFP, PDP2, MAPK13, FBXW10, ADAMTSL3, PEX26, INTU, IGHVII-30-43, MPLKIP, OPRD1,
SULT2A1, PCDHA10, RP11-58E21.1, RP11-804M7.1, FITM2, PSPN, SCD5, MANSC1, AP006285.1, AP006285.2, CFAP74, IFT22, ZIM3, ONECUT3, OR7D2, AS3MT, FAAP24, CNKSR3, COLEC12, MALL, PRSS27, CYP3A43, SVOP, TRPV3, ACBD7,
WNT9B, AP4S1, ZNF483, ST8SIA1, SCN3B, AC073065.3, SAMD5, RP11-809N15.3, SLC7A14, ITIH5, SPATA6L, PRRT2, OTUD7B, RNF157, C5AR2, KRT18P59, LRRC36, SLC4A8, TSPAN19, GOLGB1, ZNF527, MUC20P1, ZNF114, CA6, ZNF568,
BNIP3P37, TMC7, PLN, SPIRE2, CAMK2B, TMEM212, C3orf70, STMND1, FAM221A, TRIM73, CEACAM19, AC005086.2, ATP6V0D2, P2RX5-TAX1BP3, NRDE2, CHST12, FAM227A, ARRDC3, TPTE2P2, ZNF19, WDPCP, AGMAT, NPHP1, DUOX1, SCIN,
PRR27, TYRO3, TTC39C, ZFP14, IRAK1BP1, GLB1L3, CCDC27, CATSPERG, CCDC30, DMKN, SAG, MGAT4C, CYP1A2, IYD, RPLP0P2, MDS2, FAM9C, TNFRSF9, RP11-50O21.1, RERG, MPV17L, WDR31, RP11-382D8.5, RBFOX3, MCF2L2,
UGGT2, KCNE1, AACS, MTFMT, C2orf80, FARP1, ZNF716, DSG3, HSD17B2, EYS, GREB1, DENND2C, ZNF92P2, GJC1, AC016712.1, PPP5D1P, ZBTB8A, RP11-2I17.1, SLC16A10, RILPL1, TMEM130, SLC47A1, KCNG4, PDE6A, LRRC74B,
MYCBPAP, TRIM72, GPR83, KIF6, AL049794.1, ALDH8A1, RNF207, SETP16, FFAR4, SLC13A4, SLC13A5, GALNT16, SLC51A, PCDHB9, SLC25A16, EFCAB5, ACP7, CYP4F8, GTF2IRD2, FUT2, MORN3, LINC03042, TCF23, CYP2B6, GALR1
